# 6-phosphofructo-2-kinase activity

Organism: Gallus gallus
Source: Gene Ontology annotations
Aspect: molecular function
Evidence codes: IBA biological aspect of ancestor; IEA electronic annotation

Catalysis of the reaction: beta-D-fructose 6-phosphate + ATP = beta-D-fructose 2,6-bisphosphate + ADP + 2 H+.

Genes annotated directly (1):
- PFKFB4 (6-phosphofructo-2-kinase/fructose-2,6-biphosphatase 4): enables, IEA

Genes annotated directly: enables, IEA; IBA (4):
PFKFB2, PFKFB1, PFKFB3, Q91348

Identifier: GO:0003873
Parent terms: is a phosphofructokinase activity
